Compound: Dodecyl gallate
Species: Homo sapiens
Database: DSigDB
Evidence: PubChem bioassay activity

Targets (4):
- AR (androgen receptor): Ratio Potency (uM) 0.590892 uM; Potency 0.6889 uM; Ratio Potency (uM) 1.38022 uM; Potency 27.1845 uM
- CYP19A1 (cytochrome P450 family 19 subfamily A member 1): Potency 27.306 uM; Potency 30.5015 uM
- ESR1 (estrogen receptor 1): Ratio Potency (uM) 14.2837 uM; Potency 19.4167 uM
- NR1H4 (nuclear receptor subfamily 1 group H member 4): Potency 54.9477 uM
